Organism: Homo sapiens
Source: Harmonizome dataset COSMIC Cell Line Gene CNV Profiles
Set type: cell line
Association: gene-cell line associations by copy number variation of gene across cell lines
Measurement: copy number variation by microarray

High copy number (85):
NAT10 EHF CAT RPPH1 OR11H6 PARP2 CCNB1IP1 RNASE1 APEX1 RNASE6 RNASE9 ANG EDDM3B EDDM3A TTC5 OR11H4 PIP4P1 KLHL33 RNASE11 RNASE10 OSGEP SNORD126 RNASE12 TEP1 PNP
RNASE4 OR6S1 SLC39A2 TPPP2 ARHGEF40 RNASE8 RNASE7 METTL17 NDRG2 RNASE13 IFTAP RAG1 RAG2 TRAF6 TRIM44 FJX1 PAMR1 MISO1 PLCH1 MIR3973 PDHX GMPS APIP MIR1343 SLC33A1
KCNAB1-AS2 SLC1A2 TIPARP KCNAB1 PA2G4P4 TIPARP-AS1 SSR3 LINC00886 KCNAB1-AS1 SNORA79 SUCNR1 LEKR1 CD44 CCNL1 LINC00880 MBNL1 MBNL1-AS1 LINC00881 PTX3 VEPH1 SLC66A1LP UTRN MIR5688 ELF5 ABTB2
CADM2-AS2 RNASE3 CADM2 RNASE2 RNASE2CP PRR5L COMMD9 LDLRAD3 MIR548H2 AADAC

Low copy number (3):
- LINC00606 (long independently transcribed non-coding RNA 606)
- SLC20A2 (solute carrier family 20 member 2)
- FFAR3 (free fatty acid receptor 3)

Set: CAL-27
Human tongue squamous cell carcinoma established from the poorly differentiated squamous cell carcinoma of the tongue removed from a 56-year-old man before treatment in 1982. (BRENDA Tissue and Enzyme Source Ontology, BTO_0000921)
